Organism: Homo sapiens
Source: HGNC gene groups

Members (3):
- NPLOC4 (NPL4 homolog, ubiquitin recognition factor)
- VCP (valosin containing protein)
- UFD1 (ubiquitin recognition factor in ER associated degradation 1)

Gene group: VCP-Ufd1-Npl4 complex subunits
References: PMID:31365860, PMID:18586029, PMID:16987818.
Identifier: HGNC group 2259
